protein tyrosine kinase activity
Candida tropicalis MYA-3404, Gene Ontology annotations

Catalysis of the reaction: ATP + a protein tyrosine = ADP + protein tyrosine phosphate.

Identifier: GO:0004713
Synonyms: protein-tyrosine kinase activity
Parent terms: is a protein kinase activity
Aspect: molecular function
Evidence codes: IEA electronic annotation

Genes annotated directly (1):
- CTRG_06062 (serine/threonine protein kinase): enables, IEA
